GO term: L-leucine transport
Species: Rattus norvegicus
Database: Gene Ontology annotations
Description: The directed movement of L-leucine, 2-amino-4-methylpentanoic acid, into, out of or within a cell, or between cells, by means of some agent such as a transporter or pore.
Identifier: GO:0015820
Parent terms: is a branched-chain amino acid transport; is a neutral amino acid transport; is a L-amino acid transport
Child terms with annotated genes: L-leucine import across plasma membrane (5)
Aspect: biological process
Evidence codes: IBA biological aspect of ancestor; IDA direct assay; IEA electronic annotation; ISO sequence orthology; ISS sequence or structural similarity

Genes annotated directly (10):
- Slc7a8 (solute carrier family 7 member 8): involved in, IEA; ISO
- Slc43a2 (solute carrier family 43 member 2): involved in, IEA; ISO
- Llgl2 (LLGL scribble cell polarity complex component 2): involved in, ISO
- Slc7a6 (solute carrier family 7 member 6): involved in, ISO
- Slc43a1 (solute carrier family 43 member 1): involved in, IEA; ISO
- Slc7a7 (solute carrier family 7 member 7): involved in, ISS; IEA; ISO
- Slc7a5 (solute carrier family 7 member 5): involved in, IDA PMID:15980244; IDA PMID:9726963; IEA; ISO
- Slc6a17 (solute carrier family 6 member 17): involved in, IDA PMID:18768736; IBA
- Slc6a15 (solute carrier family 6 member 15): involved in, IBA; IEA; ISO
- Slc3a2 (solute carrier family 3 member 2): involved in, IDA PMID:10049700; IDA PMID:9726963; IEA; ISO

Further genes annotated to more specific terms (2):
Slc6a14, Slc7a4
